Organism: Homo sapiens
Source: Harmonizome dataset GeneRIF Biological Term Annotations
Set type: biological term
Association: gene-biological term associations from literature-supported statements describing functions of genes
Measurement: association by literature curation

Genes (27):
F10, ITGB1, F8, CD36, FES, SYK, VAV3, FCAR, ITGB3, GP1BA, FER, GP6, PRKCQ, PRKCE, LAIR1, ADAMTS13, TRAF4, ITGA2, PECAM1, THBS1, DOK2, GP1BB, OPHN1, PRKCD, FCGR2A,
BSG, ITGA2B

Set: gpvi
